GO term: quaternary ammonium group binding
Species: Pseudomonas aeruginosa PAO1
Database: Gene Ontology annotations
Description: Binding to a quaternary ammonium group, including glycine betaine, choline, carnitine and proline. A quaternary ammonium group is any compound that can be regarded as derived from ammonium hydroxide or an ammonium salt by replacement of all four hydrogen atoms of the NH4+ ion by organic groups.
Identifier: GO:0050997
Synonyms: quaternary amine binding
Parent terms: is a small molecule binding
Child terms with annotated genes: thiamine pyrophosphate binding (15)
Aspect: molecular function
Evidence codes: IDA direct assay

Genes annotated directly (1):
- PA3236 (glycine betaine-binding protein): enables, IDA PMID:19919675

Further genes annotated to more specific terms (15):
aruI, dxs, gcl, ilvI, mdlC, PA0222, PA1417, PA2035, PA2108, PA2377, PA3250, PA3506, PA4180, poxB, sucA
